MP_DECREASED_RESPONSE_TO_ANTIGEN
Mus musculus, MSigDB 2026.2.Mm, Mammalian Phenotype Ontology

decreased or weak immune response after exposure to an antigen

Exact source: MP:0020001

Members (18):
Arel1 Atm Card11 Dck Dclre1c Dock2 Jak3 Lepr Pik3cd Ppp3cb Prkcb Rac2 Rel Rorc Sell Slfn2 Sppl2a Traf3
